Organism: Rattus norvegicus
Source: Rat Genome Database disease ontology annotations
Evidence codes: ISO sequence orthology

Genes annotated directly (1):
- Bbs2 (Bardet-Biedl syndrome 2): ISO from OMIM; ISO from ClinVar PMID:11285252

Disease: retinitis pigmentosa 74
A retinitis pigmentosa that has material basis in mutation in the BBS2 gene on chromosome 16q13.
Identifier: DOID:0110401
Synonyms: RP74
Parent terms: is a autosomal recessive disease; is a retinitis pigmentosa
